# PMC8792531-13073 2022 1013 MOESM9 ESM.xlsx-12 OC43 HEK Vs OC43 VERO-OC43 HEK293 2Of3 EPHA3

Organism: Homo sapiens
Source: Enrichr library Rummagene kinases
Set type: gene sets mined from supplementary tables of open-access papers
Resource: https://rummagene.com/

Genes (76):
- ABCB6 (ATP binding cassette subfamily B member 6 (LAN blood group))
- ADNP (activity dependent neuroprotector homeobox)
- ANO9 (anoctamin 9)
- ARID1A (AT-rich interaction domain 1A)
- BTNL9 (butyrophilin like 9)
- C1GALT1 (core 1 synthase, glycoprotein-N-acetylgalactosamine 3-beta-galactosyltransferase 1)
- C5AR2 (complement C5a receptor 2)
- CAMLG (calcium modulating ligand)
- CASD1 (CAS1 domain sialic acid O acetyltransferase 1)
- CCZ1 (CCZ1 vacuolar protein trafficking and biogenesis associated)
- CCZ1B (CCZ1B vacuolar protein trafficking and biogenesis associated)
- COMMD4 (COMM domain containing 4)
- CRACR2B (calcium release activated channel regulator 2B)
- DNAH9 (dynein axonemal heavy chain 9)
- DOCK5 (dedicator of cytokinesis 5)
- DOK2 (docking protein 2)
- EXT2 (exostosin glycosyltransferase 2)
- FOXL2 (forkhead box L2)
- GABPB1 (GA binding protein transcription factor subunit beta 1)
- GET1 (guided entry of tail-anchored proteins factor 1)
- GET3 (guided entry of tail-anchored proteins factor 3, ATPase)
- GET4 (guided entry of tail-anchored proteins factor 4)
- IFITM1 (interferon induced transmembrane protein 1)
- IFITM2 (interferon induced transmembrane protein 2)
- IFITM3 (interferon induced transmembrane protein 3)
- INPP5K (inositol polyphosphate-5-phosphatase K)
- IRF7 (interferon regulatory factor 7)
- ITGB8 (integrin subunit beta 8)
- KMT2D (lysine methyltransferase 2D)
- KRTAP5-10 (keratin associated protein 5-10)
- KRTAP5-2 (keratin associated protein 5-2)
- KRTAP5-7 (keratin associated protein 5-7)
- LTBP4 (latent transforming growth factor beta binding protein 4)
- MAST4 (microtubule associated serine/threonine kinase family member 4)
- MDH1 (malate dehydrogenase 1)
- NXPE3 (neurexophilin and PC-esterase domain family member 3)
- OR52B2 (olfactory receptor family 52 subfamily B member 2)
- PERM1 (PPARGC1 and ESRR induced regulator, muscle 1)
- PHRF1 (PHD and ring finger domains 1)
- PTAR1 (protein prenyltransferase alpha subunit repeat containing 1)
- RAB7A (RAB7A, member RAS oncogene family)
- RASSF7 (Ras association domain family member 7)
- RMC1 (regulator of MON1-CCZ1)
- SCARA5 (scavenger receptor class A member 5)
- SCGB1C1 (secretoglobin family 1C member 1)
- SCGB1C2 (secretoglobin family 1C member 2)
- SEC61B (SEC61 translocon subunit beta)
- SIGIRR (single Ig and TIR domain containing)
- SLC35A1 (solute carrier family 35 member A1)
- SLC35B2 (solute carrier family 35 member B2)
- SLC35D1 (solute carrier family 35 member D1)
- SLC39A9 (solute carrier family 39 member 9)
- SLC4A11 (solute carrier family 4 member 11)
- SMARCA4 (SWI/SNF related BAF chromatin remodeling complex subunit ATPase 4)
- SMARCB1 (SWI/SNF related BAF chromatin remodeling complex subunit B1)
- SMARCC1 (SWI/SNF related BAF chromatin remodeling complex subunit C1)
- SPHK1 (sphingosine kinase 1)
- SUCO (SUN domain containing ossification factor)
- TAPT1 (transmembrane anterior posterior transformation 1)
- TM9SF3 (transmembrane 9 superfamily member 3)
- TMED10 (transmembrane p24 trafficking protein 10)
- TMED2 (transmembrane p24 trafficking protein 2)
- TMEM41B (transmembrane protein 41B)
- TRAF3IP2 (TRAF3 interacting protein 2)
- TXN (thioredoxin)
- TXNRD1 (thioredoxin reductase 1)
- VAC14 (VAC14 component of PIKFYVE complex)
- VEZF1 (vascular endothelial zinc finger 1)
- VMP1 (vacuole membrane protein 1)
- VPS11 (VPS11 core subunit of CORVET and HOPS complexes)
- VPS16 (VPS16 core subunit of CORVET and HOPS complexes)
- VPS18 (VPS18 core subunit of CORVET and HOPS complexes)
- VPS29 (VPS29 retromer complex component)
- WDR81 (WD repeat domain 81)
- WDR91 (WD repeat domain 91)
- YBX3 (Y-box binding protein 3)

Study: PMC8792531
